Organism: Mus musculus
Source: miEAA, miRWalk GO mature

microRNAs (5):
- mmu-let-7b-5p
- mmu-miR-146a-5p
- mmu-miR-181a-5p
- mmu-miR-34b-5p
- mmu-miR-7b-5p

microRNA set: GO0042809 vitamin d receptor binding
